Organism: Homo sapiens
Source: Harmonizome dataset Reactome Pathways
Set type: pathway
Association: protein-pathway associations from curated pathways
Measurement: association by literature curation

Genes (7):
- HES1 (hes family bHLH transcription factor 1)
- HNF1B (HNF1 homeobox B)
- NEUROG3 (neurogenin 3)
- NOTCH1 (notch receptor 1)
- ONECUT1 (one cut homeobox 1)
- ONECUT3 (one cut homeobox 3)
- RBPJ (recombination signal binding protein for immunoglobulin kappa J region)

Gene set: Regulation of gene expression in late stage (branching morphogenesis) pancreatic bud precursor cells
Link: http://www.reactome.org/PathwayBrowser/#/R-HSA-210744
